Organism: Mus musculus (genes given as human orthologs)
Source: Harmonizome dataset MPO Gene-Phenotype Associations
Set type: phenotype
Association: gene-phenotype associations from phenotyping studies of knockout mice
Measurement: association by various assays depending on phenotype

Genes (32):
ABCG1, AGRP, BCAT2, BSCL2, CAMKK2, CBL, CCDC7, CIDEC, CRTC3, GPD2, HADH, IL6, LGMN, MCHR1, MGLL, MOGAT2, NTSR1, PITX3, PPARG, PRKAR2B, PTPN1, RYR1, SERPINE1, SERTAD2, SIK3,
SLC27A5, TAAR1, TGFB1, THRA, TNKS, TPH2, UCP1

Gene set: increased body temperature
greater than the level of heat natural to a living being (Mammalian Phenotype Ontology, MP_0005533)
Link: http://www.informatics.jax.org/searches/Phat.cgi?id=MP:0005533
